Structure: urethra (part 1 of 2)
Species: Mus musculus
Database: Alliance of Genome Resources curated wild-type expression
Description: The urethra (TS:21-TS:28) links the bladder/primitive bladder to the outside of the embryo. At TS:21 it is part of the urinary system. The urethra becomes sex-specific from TS:23. It is subdivided into pelvic urethra (located within the body of the embryo) and phallic urethra of male/female (located within the genital tubercle). Pelvic urethra is derived from the caudal urogenital sinus and phallic urethra is derived from urethral plate epithelium.
Identifier: EMAPA:30901
Parent terms: part of urinary system; part of lower urinary tract
Child terms with annotated genes: urethra of male (2304); urethral plate (53); urethra of female (1286); pelvic urethra (447); phallic urethra (132); nerve of urethra (14); urethra epithelium (137); urethra mesenchyme (36); urethra muscle (7); urethra mucosa (2)
Aspect: anatomical structure
Further genes annotated only to more specific terms: 2422

Genes expressed here (1093):
- 1600012H06Rik: (TS23, RNA in situ) PMID:21267068
- 2310076G05Rik: (TS21, RNA in situ)
- 2900026A02Rik: (TS23, RNA in situ) PMID:21267068
- 4921524J17Rik: (TS23, RNA in situ) PMID:21267068
- 4930555G01Rik: (TS23, RNA in situ) PMID:21267068
- 4933438K21Rik: (TS21, RNA in situ)
- 9130024F11Rik: (TS22, RNA in situ) PMID:14681479; (TS22, RNA in situ) PMID:17953485
- Aacs: (TS22, RNA in situ) PMID:14681479
- Aadac: (TS22, RNA in situ) PMID:14681479
- Aass: (TS22, RNA in situ) PMID:14681479
- Aatf: (TS22, RNA in situ) PMID:14681479
- Abcb8: (TS22, RNA in situ) PMID:14681479
- Abcc4: (TS22, RNA in situ) PMID:14681479
- Abcf2: (TS22, RNA in situ) PMID:14681479
- Abhd17c: (TS23, RNA in situ) PMID:21267068
- Abhd3: (TS23, RNA in situ) PMID:21267068
- Abracl: (TS22, RNA in situ) PMID:14681479
- Acaa2: (TS22, RNA in situ) PMID:14681479
- Acaca: (TS22, RNA in situ) PMID:14681479
- Acad8: (TS22, RNA in situ) PMID:14681479
- Acad9 (acyl-Coenzyme A dehydrogenase family, member 9): (TS22, RNA in situ) PMID:14681479
- Acadl (acyl-Coenzyme A dehydrogenase, long-chain): (TS22, RNA in situ) PMID:14681479; (TS23, RNA in situ) PMID:21267068
- Acadm: (TS22, RNA in situ) PMID:14681479
- Acly: (TS22, RNA in situ) PMID:14681479
- Aco1: (TS22, RNA in situ) PMID:14681479
- Aco2: (TS22, RNA in situ) PMID:14681479
- Acot1: (TS22, RNA in situ) PMID:14681479
- Acox1: (TS22, RNA in situ) PMID:14681479
- Acsbg1: (TS22, RNA in situ) PMID:14681479
- Acsl3 (acyl-CoA synthetase long-chain family member 3): (TS22, RNA in situ) PMID:14681479
- Acsl5: (TS23, RNA in situ) PMID:21267068; (TS22, RNA in situ) PMID:14681479
- Acsm3: (TS23, RNA in situ) PMID:21267068
- Acss1: (TS22, RNA in situ) PMID:14681479
- Actc1 (actin, alpha, cardiac muscle 1): (TS22, RNA in situ) PMID:14681479
- Acvr2b: (TS23, RNA in situ) PMID:21267068
- Adamts1: (TS22, RNA in situ) PMID:14681479
- Adar: (TS22, RNA in situ) PMID:14681479
- Adat1: (TS22, RNA in situ) PMID:14681479
- Adcy3: (TS22, RNA in situ) PMID:14681479
- Adcy7: (TS22, RNA in situ) PMID:14681479
- Adgrg1 (adhesion G protein-coupled receptor G1): (TS23, RNA in situ) PMID:21267068
- Adh1: (TS22, RNA in situ) PMID:14681479
- Adi1: (TS22, RNA in situ) PMID:14681479
- Adsl: (TS22, RNA in situ) PMID:14681479
- Aff3: (TS22, RNA in situ) PMID:14681479
- Aff4: (TS22, RNA in situ) PMID:14681479
- Agpat3: (TS22, RNA in situ) PMID:14681479
- Agpat5: (TS22, RNA in situ) PMID:14681479
- Agps: (TS22, RNA in situ) PMID:14681479
- AI606473: (TS22, RNA in situ) PMID:14681479
- Aire (autoimmune regulator): (TS22, RNA in situ) PMID:14681479
- Ak3: (TS22, RNA in situ) PMID:14681479
- Ak4: (TS22, RNA in situ) PMID:14681479
- Akap8: (TS22, RNA in situ) PMID:14681479
- Akr1c6: (TS22, RNA in situ) PMID:14681479
- Aktip (AKT interacting protein): (TS23, RNA in situ) PMID:21267068
- Alcam: (TS23, RNA in situ) PMID:21267068
- Aldh1a1: (TS22, RNA in situ) PMID:14681479
- Aldh1a2: (TS21, RNA in situ); (TS22, RNA in situ) PMID:14681479
- Aldh1a3: (TS22, RNA in situ) PMID:14681479
- Aldh3b2: (TS22, RNA in situ) PMID:14681479; (TS23, RNA in situ) PMID:21267068
- Aldh7a1: (TS22, RNA in situ) PMID:14681479
- Aldoa: (TS22, RNA in situ) PMID:14681479
- Aldob: (TS22, RNA in situ) PMID:14681479
- Alx4: (TS22, RNA in situ) PMID:14681479
- Anp32a (acidic nuclear phosphoprotein 32 family member A): (TS22, RNA in situ) PMID:14681479
- Anxa1: (TS23, RNA in situ) PMID:21267068
- Anxa11: (TS22, RNA in situ) PMID:14681479
- Anxa8: (TS23, RNA in situ) PMID:21267068
- Ap1m2: (TS23, RNA in situ) PMID:21267068
- Ap1s3: (TS23, RNA in situ) PMID:21267068
- Ap2b1: (TS22, RNA in situ) PMID:14681479
- Ap2m1: (TS22, RNA in situ) PMID:14681479
- Aplp2: (TS23, RNA in situ) PMID:21267068
- Apobec3: (TS22, RNA in situ) PMID:14681479
- Apoe: (TS22, RNA in situ) PMID:14681479
- App: (TS22, RNA in situ) PMID:14681479
- Ar: (TS26, immunohistochemistry) PMID:11735006
- Arf3: (TS22, RNA in situ) PMID:14681479
- Arg1: (TS22, RNA in situ) PMID:14681479; (TS23, RNA in situ) PMID:21267068
- Arg2: (TS22, RNA in situ) PMID:14681479
- Arhgap11a: (TS22, RNA in situ) PMID:14681479
- Arhgap5: (TS22, RNA in situ) PMID:14681479; (TS22, RNA in situ) PMID:17953485
- Arid1b: (TS22, RNA in situ) PMID:14681479
- Arl4a: (TS23, RNA in situ) PMID:21267068
- Arl8b: (TS23, RNA in situ) PMID:21267068
- Arnt: (TS23, RNA in situ) PMID:12502753
- Arnt2: (TS23, RNA in situ) PMID:12502753
- Arrdc1: (TS23, RNA in situ) PMID:21267068
- Art1: (TS22, RNA in situ) PMID:14681479; (TS23, RNA in situ) PMID:21267068
- Ascl2: (TS22, RNA in situ) PMID:14681479
- Asl: (TS22, RNA in situ) PMID:14681479
- Aspa: (TS22, RNA in situ) PMID:14681479; (TS23, RNA in situ) PMID:21267068
- Ass1: (TS22, RNA in situ) PMID:14681479
- Atf6b: (TS22, RNA in situ) PMID:14681479
- Atl2: (TS23, RNA in situ) PMID:21267068
- Atm: (TS22, RNA in situ) PMID:14681479
- Atp11a: (TS23, RNA in situ) PMID:21267068
- Atp13a5: (TS23, RNA in situ) PMID:21267068; (TS22, RNA in situ) PMID:14681479
- Atp1a1: (TS22, RNA in situ) PMID:14681479
- Atp1a2: (TS22, RNA in situ) PMID:14681479
- Atp1b1: (TS22, RNA in situ) PMID:14681479
- Atp5pf: (TS22, RNA in situ) PMID:14681479
- Atp6v0a1: (TS22, RNA in situ) PMID:14681479
- Atp6v1d: (TS22, RNA in situ) PMID:14681479
- Atp6v1g1: (TS22, RNA in situ) PMID:14681479
- Atp7b: (TS22, RNA in situ) PMID:14681479
- Auts2: (TS22, RNA in situ) PMID:14681479
- Axin2: (TS22, RNA in situ)
- B3gat2: (TS22, RNA in situ) PMID:14681479
- B3gat3: (TS22, RNA in situ) PMID:14681479
- B3gnt5 (UDP-GlcNAc:betaGal beta-1,3-N-acetylglucosaminyltransferase 5): (TS22, RNA in situ) PMID:14681479
- Bag4: (TS23, RNA in situ) PMID:21267068
- Bambi: (TS22, RNA in situ) PMID:14681479
- Bcat2: (TS22, RNA in situ) PMID:14681479
- Bckdhb: (TS22, RNA in situ) PMID:14681479
- Bcl2l14: (TS23, RNA in situ) PMID:21267068
- Bdh1: (TS22, RNA in situ) PMID:14681479
- Bex4 (brain expressed X-linked 4): (TS23, RNA in situ) PMID:21267068
- Bhlhe22: (TS22, RNA in situ) PMID:14681479
- Birc5: (TS22, RNA in situ) PMID:14681479
- Bmp2: (TS22, RNA in situ) PMID:7589793
- Bmp3 (bone morphogenetic protein 3): (TS23, RNA in situ) PMID:21267068
- Bmp4: (TS22, RNA in situ) PMID:14681479
- Bmp7: (TS25, RNA in situ) PMID:19159697
- Bnc2: (TS27, knock-in reporter) PMID:26923665
- Bnip3l: (TS22, RNA in situ) PMID:14681479
- Brwd1: (TS22, RNA in situ) PMID:14681479
- Bspry: (TS23, RNA in situ) PMID:21267068
- Btf3: (TS22, RNA in situ) PMID:14681479
- Btf3l4: (TS22, RNA in situ) PMID:14681479
- Btg3 (BTG anti-proliferation factor 3): (TS22, RNA in situ) PMID:14681479
- Bub1: (TS22, RNA in situ) PMID:14681479
- Bub1b: (TS22, RNA in situ) PMID:14681479
- C1galt1: (TS23, RNA in situ) PMID:21267068; (TS22, RNA in situ) PMID:14681479
- Ca14: (TS22, RNA in situ) PMID:14681479
- Ca15: (TS22, RNA in situ) PMID:14681479
- Ca2: (TS22, RNA in situ) PMID:14681479
- Ca8: (TS22, RNA in situ) PMID:14681479
- Cad: (TS22, RNA in situ) PMID:14681479
- Cadm1: (TS23, RNA in situ) PMID:21267068
- Calca: (TS23, immunohistochemistry) PMID:16142452
- Calcb: (TS22, RNA in situ) PMID:14681479
- Calm1: (TS22, RNA in situ) PMID:14681479
- Calm2: (TS22, RNA in situ) PMID:14681479
- Camk2g: (TS22, RNA in situ) PMID:14681479
- Casp6: (TS23, RNA in situ) PMID:21267068
- Cbfb: (TS22, RNA in situ) PMID:14681479
- Cblc: (TS23, RNA in situ) PMID:21267068
- Cbr1: (TS22, RNA in situ) PMID:14681479
- Cbx1: (TS22, RNA in situ) PMID:14681479
- Ccnl2: (TS22, RNA in situ) PMID:14681479
- Cd38: (TS22, RNA in situ) PMID:14681479
- Cd9: (TS23, RNA in situ) PMID:21267068
- Cdc14a: (TS22, RNA in situ) PMID:14681479
- Cdca7: (TS22, RNA in situ) PMID:14681479
- Cdca7l: (TS23, RNA in situ) PMID:21267068
- Cdh1: (TS22, RNA in situ) PMID:14681479
- Cdh10: (TS22, RNA in situ) PMID:14681479
- Cdh13: (TS22, RNA in situ) PMID:14681479; (TS22, RNA in situ) PMID:17953485
- Cdh20: (TS22, RNA in situ) PMID:14681479
- Cdh3: (TS22, RNA in situ) PMID:14681479
- Cdh4: (TS22, RNA in situ) PMID:14681479
- Cdh6: (TS22, RNA in situ) PMID:14681479
- Cdipt (CDP-diacylglycerol--inositol 3-phosphatidyltransferase): (TS22, RNA in situ) PMID:14681479
- Cdk1: (TS22, RNA in situ) PMID:14681479
- Cdk14: (TS22, RNA in situ) PMID:14681479
- Cdk4: (TS22, RNA in situ) PMID:14681479
- Cdkn1a: (TS22, RNA in situ) PMID:14681479
- Cdkn1c: (TS22, RNA in situ) PMID:14681479
- Cds1: (TS22, RNA in situ) PMID:14681479; (TS23, RNA in situ) PMID:21267068
- Cend1: (TS23, RNA in situ) PMID:21267068
- Cep170b: (TS23, RNA in situ) PMID:21267068
- Cert1: (TS22, RNA in situ) PMID:14681479
- Ces1c: (TS22, RNA in situ) PMID:14681479
- Cfap410: (TS22, RNA in situ) PMID:14681479
- Chaf1b: (TS22, RNA in situ) PMID:14681479
- Chm: (TS23, RNA in situ) PMID:21267068
- Chmp2a: (TS23, RNA in situ) PMID:21267068
- Chrd: (TS22, RNA in situ) PMID:14681479
- Chrm3: (TS22, RNA in situ) PMID:14681479
- Chrnb2: (TS22, RNA in situ) PMID:14681479
- Chst2: (TS22, RNA in situ) PMID:14681479
- Chst4: (TS22, RNA in situ) PMID:14681479
- Ciapin1: (TS23, RNA in situ) PMID:21267068
- Clca1: (TS23, RNA in situ) PMID:21267068
- Clca3a1: (TS21, RNA in situ) PMID:19210762; (TS25, RNA in situ) PMID:19210762
- Clca3a2: (TS23, RNA in situ) PMID:21267068
- Clca3b (chloride channel accessory 3B): (TS23, RNA in situ) PMID:21267068
- Cldn4: (TS23, RNA in situ) PMID:21267068
- Cldn7: (TS23, RNA in situ) PMID:21267068
- Cldn8: (TS22, RNA in situ) PMID:14681479
- Clip4: (TS23, RNA in situ) PMID:21267068
- Clu: (TS22, RNA in situ) PMID:14681479
- Clybl: (TS22, RNA in situ) PMID:14681479
- Cmas: (TS22, RNA in situ) PMID:14681479
- Cnga2: (TS23, RNA in situ) PMID:21267068
- Cnih1: (TS22, RNA in situ) PMID:14681479
- Cnih3: (TS22, RNA in situ) PMID:14681479
- Cnot1: (TS22, RNA in situ) PMID:14681479
- Cnr1: (TS22, RNA in situ) PMID:14681479
- Col18a1: (TS22, RNA in situ) PMID:14681479; (TS23, RNA in situ) PMID:21267068
- Col4a1: (TS22, RNA in situ) PMID:14681479
- Col4a5: (TS23, RNA in situ) PMID:21267068
- Comt: (TS22, RNA in situ) PMID:14681479
- Copg1: (TS22, RNA in situ) PMID:14681479
- Cops2: (TS22, RNA in situ) PMID:14681479
- Cox4i1: (TS22, RNA in situ) PMID:14681479
- Cox5b: (TS22, RNA in situ) PMID:14681479
- Cox5b-ps: (TS22, RNA in situ) PMID:14681479
- Cpb2: (TS22, RNA in situ) PMID:14681479
- Cpd: (TS22, RNA in situ) PMID:14681479
- Cpe: (TS22, RNA in situ) PMID:14681479
- Cpt1a: (TS23, RNA in situ) PMID:21267068; (TS22, RNA in situ) PMID:14681479
- Cpt2: (TS22, RNA in situ) PMID:14681479
- Cpz: (TS22, RNA in situ) PMID:14681479
- Crls1: (TS22, RNA in situ) PMID:14681479
- Cs (citrate synthase): (TS22, RNA in situ) PMID:14681479
- Csl: (TS22, RNA in situ) PMID:14681479
- Csnk2a1: (TS22, RNA in situ) PMID:14681479
- Csnk2a2: (TS22, RNA in situ) PMID:14681479
- Cstb: (TS22, RNA in situ) PMID:14681479
- Cth: (TS22, RNA in situ) PMID:14681479
- Ctla2a: (TS23, RNA in situ) PMID:21267068
- Ctnna1: (TS22, RNA in situ) PMID:14681479
- Ctnnb1: (TS22, RNA in situ) PMID:14681479
- Cttnbp2nl: (TS23, RNA in situ) PMID:21267068
- Cux1: (TS22, RNA in situ) PMID:14681479
- Cyb5r1: (TS22, RNA in situ) PMID:14681479
- Cyld: (TS23, RNA in situ) PMID:21267068
- Cyp39a1: (TS22, RNA in situ) PMID:14681479
- Cyp3a11: (TS22, RNA in situ) PMID:14681479
- Cyp4f13: (TS22, RNA in situ) PMID:14681479
- D16Ertd472e: (TS22, RNA in situ) PMID:14681479
- Dach1: (TS23, RNA in situ) PMID:21267068
- Dact2: (TS23, RNA in situ) PMID:21267068
- Dars1: (TS22, RNA in situ) PMID:14681479
- Dazap1: (TS22, RNA in situ) PMID:14681479
- Dbt: (TS22, RNA in situ) PMID:14681479
- Dcaf17 (DDB1 and CUL4 associated factor 17): (TS23, RNA in situ) PMID:21267068
- Dcaf4: (TS23, RNA in situ) PMID:21267068
- Dclk2: (TS22, RNA in situ) PMID:14681479
- Ddx3x: (TS22, RNA in situ) PMID:14681479
- Ddx5: (TS22, RNA in situ) PMID:14681479
- Dgat2 (diacylglycerol O-acyltransferase 2): (TS22, RNA in situ) PMID:14681479
- Dgkb: (TS22, RNA in situ) PMID:14681479
- Dgkg: (TS22, RNA in situ) PMID:14681479
- Dhcr24: (TS22, RNA in situ) PMID:14681479
- Dhfr: (TS22, RNA in situ) PMID:14681479
- Dhrs3: (TS23, RNA in situ) PMID:21267068; (TS22, RNA in situ) PMID:14681479
- Dicer1: (TS22, RNA in situ) PMID:14681479
- Dkk4 (dickkopf WNT signaling pathway inhibitor 4): (TS22, RNA in situ) PMID:14681479
- Dld: (TS22, RNA in situ) PMID:14681479
- Dll1: (TS22, RNA in situ) PMID:14681479
- Dlst: (TS22, RNA in situ) PMID:14681479
- Dlx2: (TS22, RNA in situ) PMID:14681479
- Dlx3: (TS22, RNA in situ) PMID:14681479
- Dlx5: (TS22, RNA in situ) PMID:14681479
- Dmrta2: (TS22, RNA in situ) PMID:14681479
- Dnajc16: (TS22, RNA in situ) PMID:14681479
- Dnmt1: (TS22, RNA in situ)
- Dnmt3a: (TS22, RNA in situ)
- Dnmt3b: (TS22, RNA in situ)
- Dpyd: (TS22, RNA in situ) PMID:14681479
- Drd1 (dopamine receptor D1): (TS22, RNA in situ) PMID:14681479
- Drd2: (TS22, RNA in situ) PMID:14681479
- Dsg2: (TS21, RNA in situ); (TS23, RNA in situ) PMID:21267068
- Dsp: (TS23, RNA in situ) PMID:21267068
- Dst: (TS23, RNA in situ) PMID:21267068
- Dusp14: (TS22, RNA in situ) PMID:14681479; (TS23, RNA in situ) PMID:21267068
- Dusp16 (dual specificity phosphatase 16): (TS22, RNA in situ) PMID:14681479
- Dusp7: (TS22, RNA in situ) PMID:14681479
- Dusp9: (TS22, RNA in situ) PMID:14681479
- Dynlt3: (TS23, RNA in situ) PMID:21267068
- E2f3: (TS22, RNA in situ) PMID:14681479
- E2f4: (TS22, RNA in situ) PMID:14681479
- E2f6 (E2F transcription factor 6): (TS22, RNA in situ) PMID:14681479
- E4f1: (TS22, RNA in situ) PMID:14681479
- Ebf3: (TS21, RNA in situ)
- Echdc2: (TS22, RNA in situ) PMID:14681479
- Edaradd: (TS23, RNA in situ) PMID:21267068
- Ednrb: (TS23, RNA in situ) PMID:21267068
- Efna1: (TS22, RNA in situ) PMID:14681479
- Efna2: (TS22, RNA in situ) PMID:14681479
- Efna3: (TS22, RNA in situ) PMID:14681479
- Efnb2: (TS23, RNA in situ) PMID:21267068
- Ehmt2: (TS22, RNA in situ) PMID:14681479
- Elf1: (TS22, RNA in situ); (TS22, RNA in situ) PMID:14681479; 1 more
- Elf4: (TS23, RNA in situ)
- Elk1: (TS22, RNA in situ) PMID:14681479
- Elk3: (TS21, RNA in situ)
- Emp2: (TS23, RNA in situ) PMID:21267068
- Eno1: (TS22, RNA in situ) PMID:14681479
- Eno2: (TS22, RNA in situ) PMID:14681479
- Eno3: (TS22, RNA in situ) PMID:14681479
- Entpd3: (TS23, RNA in situ) PMID:21267068; (TS22, RNA in situ) PMID:14681479
- Entpd4: (TS22, RNA in situ) PMID:14681479
- Eola1: (TS23, RNA in situ) PMID:21267068
- Epcam (epithelial cell adhesion molecule): (TS23, RNA in situ) PMID:21267068; (TS22, RNA in situ) PMID:14681479
- Epha3 (Eph receptor A3): (TS22, RNA in situ) PMID:14681479
- Epha7: (TS23, RNA in situ) PMID:21267068
- Ephb2: (TS22, RNA in situ) PMID:14681479
- Ephb6 (Eph receptor B6): (TS22, RNA in situ) PMID:14681479
- Ephx2: (TS22, RNA in situ) PMID:14681479
- Eppk1: (TS23, RNA in situ) PMID:21267068
- Eps8l3: (TS22, RNA in situ) PMID:14681479
- Erbb2 (erb-b2 receptor tyrosine kinase 2): (TS23, RNA in situ) PMID:21267068
- Erg: (TS23, RNA in situ) PMID:21267068; (TS22, RNA in situ) PMID:14681479
- Erh: (TS22, RNA in situ) PMID:14681479
- Ermp1: (TS23, RNA in situ) PMID:21267068
- Esr1: (TS22, RNA in situ) PMID:14681479; (TS22, RNA in situ) PMID:10330493
- Esrp2: (TS23, RNA in situ) PMID:21267068
- Etfa: (TS22, RNA in situ) PMID:14681479
- Etfdh: (TS22, RNA in situ) PMID:14681479
- Ets1: (TS22, RNA in situ) PMID:14681479; (TS21, RNA in situ)
- Etv4: (TS22, RNA in situ)
- Etv6: (TS22, RNA in situ) PMID:14681479
- Eva1c: (TS22, RNA in situ) PMID:14681479
- Evx1: (TS23, RNA in situ) PMID:21267068
- Exo1: (TS23, RNA in situ) PMID:21267068
- Ext1 (exostosin glycosyltransferase 1): (TS22, RNA in situ) PMID:14681479; (TS23, RNA in situ) PMID:21267068
- Extl3 (exostosin-like glycosyltransferase 3): (TS22, RNA in situ) PMID:14681479
- Ezr: (TS22, RNA in situ) PMID:14681479; (TS23, RNA in situ) PMID:21267068
- F11r: (TS23, RNA in situ) PMID:21267068
- F8a: (TS23, RNA in situ) PMID:21267068
- Fam114a2 (family with sequence similarity 114, member A2): (TS22, RNA in situ) PMID:14681479
- Farsb: (TS22, RNA in situ) PMID:14681479
- Fastkd2: (TS23, RNA in situ) PMID:21267068
- Fat2: (TS23, RNA in situ) PMID:21267068
- Fat3: (TS23, RNA in situ) PMID:21267068
- Fbxo4: (TS23, RNA in situ) PMID:21267068
- Fermt1: (TS23, RNA in situ) PMID:21267068
- Fgf1: (TS22, RNA in situ) PMID:14681479
- Fgf10: (TS22, RNA in situ) PMID:14681479
- Fgf12: (TS22, RNA in situ) PMID:14681479
- Fgf13: (TS22, RNA in situ) PMID:14681479
- Fgf14: (TS22, RNA in situ) PMID:17953485; (TS22, RNA in situ) PMID:14681479
- Fgf2: (TS22, RNA in situ) PMID:14681479
- Fgf9: (TS22, RNA in situ) PMID:14681479
- Fgfbp1: (TS23, RNA in situ) PMID:21267068
- Fgfr2: (TS22, RNA in situ) PMID:14681479
- Fgfr3: (TS22, RNA in situ) PMID:14681479
- Fgfr4: (TS22, RNA in situ) PMID:14681479
- Fh1: (TS22, RNA in situ) PMID:14681479
- Firre (functional intergenic repeating RNA element): (TS23, RNA in situ) PMID:21267068
- Fkbp3: (TS22, RNA in situ) PMID:14681479
- Flot1: (TS22, RNA in situ) PMID:14681479
- Fosl2: (TS23, RNA in situ) PMID:21267068
- Foxa1: (TS22, RNA in situ); (TS22, RNA in situ) PMID:14681479; 3 more
- Foxa2: (TS24, RNA in situ); (TS23, RNA in situ); 2 more
- Foxd3 (forkhead box D3): (TS22, RNA in situ) PMID:14681479
- Foxf1: (TS23, RNA in situ) PMID:21267068; (TS22, RNA in situ) PMID:14681479
- Foxf2: (TS22, RNA in situ) PMID:14681479; (TS23, RNA in situ) PMID:21267068
- Foxi1: (TS22, RNA in situ) PMID:14681479
- Foxj2: (TS22, RNA in situ) PMID:14681479
- Foxk1: (TS21, RNA in situ)
- Foxl1: (TS22, RNA in situ) PMID:14681479
- Foxn2: (TS23, RNA in situ) PMID:21267068
- Foxp2: (TS23, RNA in situ) PMID:21267068
- Fras1: (TS23, RNA in situ) PMID:21267068
- Frk: (TS23, RNA in situ) PMID:21267068
- Frmd5: (TS23, RNA in situ) PMID:21267068
- Frzb: (TS22, RNA in situ) PMID:14681479
- Fuca1: (TS22, RNA in situ) PMID:14681479
- Fxyd3: (TS23, RNA in situ) PMID:21267068
- Fyn: (TS22, RNA in situ) PMID:14681479
- Fzd1: (TS22, RNA in situ) PMID:14681479
- Fzd10: (TS22, RNA in situ) PMID:14681479
- Fzd6 (frizzled class receptor 6): (TS22, RNA in situ) PMID:14681479
- Fzd7: (TS22, RNA in situ) PMID:14681479
- G3bp1: (TS22, RNA in situ) PMID:14681479
- G6pd2: (TS22, RNA in situ) PMID:14681479
- Gabpa: (TS22, RNA in situ) PMID:14681479
- Gabrb1: (TS22, RNA in situ) PMID:17953485; (TS22, RNA in situ) PMID:14681479
- Gad2: (TS22, RNA in situ) PMID:14681479; (TS22, RNA in situ) PMID:17953485
- Gadd45g: (TS22, RNA in situ) PMID:14681479
- Galnt3: (TS22, RNA in situ) PMID:14681479
- Galnt7: (TS22, RNA in situ) PMID:14681479
- Gan: (TS22, RNA in situ) PMID:14681479
- Ganab: (TS22, RNA in situ) PMID:14681479
- Gapdh: (TS22, RNA in situ) PMID:14681479
- Gart: (TS22, RNA in situ) PMID:14681479
- Gas5: (TS22, RNA in situ) PMID:14681479
- Gata2: (TS22, RNA in situ) PMID:14681479
- Gata3: (TS23, RNA in situ) PMID:21267068; (TS22, RNA in situ) PMID:14681479
- Gcat: (TS22, RNA in situ) PMID:14681479
- Gch1: (TS22, RNA in situ) PMID:14681479
- Gclc: (TS22, RNA in situ) PMID:14681479
- Gcnt1: (TS23, RNA in situ) PMID:21267068; (TS22, RNA in situ) PMID:14681479
- Gde1: (TS23, RNA in situ) PMID:21267068
- Gdi2: (TS22, RNA in situ) PMID:14681479
- Gdpd1: (TS23, RNA in situ) PMID:21267068
- Gfap: (TS22, RNA in situ) PMID:14681479
- Gfra1: (TS21, RNA in situ)
- Ghitm: (TS22, RNA in situ) PMID:14681479
- Gja1: (TS22, RNA in situ) PMID:14681479
- Gjb2: (TS22, RNA in situ) PMID:14681479
- Glb1: (TS22, RNA in situ) PMID:14681479
- Glce: (TS22, RNA in situ) PMID:14681479
- Gls: (TS22, RNA in situ) PMID:14681479
- Glul: (TS22, RNA in situ) PMID:14681479
- Gm16434 (predicted gene 16434): (TS23, RNA in situ) PMID:21267068
- Gm20186: (TS22, RNA in situ) PMID:14681479
- Gm3099: (TS23, RNA in situ) PMID:21267068
- Gm6676: (TS23, RNA in situ) PMID:21267068
- Gmppb: (TS22, RNA in situ) PMID:14681479
- Gmpr: (TS22, RNA in situ) PMID:14681479
- Gmps: (TS22, RNA in situ) PMID:14681479
- Gnai2: (TS22, RNA in situ) PMID:14681479
- Golga4: (TS22, RNA in situ) PMID:14681479
- Got1: (TS22, RNA in situ) PMID:14681479
- Got2: (TS22, RNA in situ) PMID:14681479
- Gpam: (TS22, RNA in situ) PMID:14681479
- Gpd2: (TS22, RNA in situ) PMID:14681479
- Gpi1: (TS22, RNA in situ) PMID:14681479
- Gpld1: (TS22, RNA in situ) PMID:14681479
- Gpr35 (G protein-coupled receptor 35): (TS23, RNA in situ) PMID:21267068
- Gprc5a: (TS23, RNA in situ) PMID:21267068
- Gpx2 (glutathione peroxidase 2): (TS23, RNA in situ) PMID:21267068
- Gpx6: (TS22, RNA in situ) PMID:14681479
- Gpx8 (glutathione peroxidase 8 (putative)): (TS22, RNA in situ) PMID:14681479
- Grb7: (TS23, RNA in situ) PMID:21267068
- Grhl2: (TS23, RNA in situ) PMID:21267068; (TS22, RNA in situ) PMID:14681479
- Grhl3: (TS23, RNA in situ) PMID:21267068
- Grid2: (TS21, RNA in situ)
- Grin1: (TS22, RNA in situ) PMID:14681479; (TS22, RNA in situ) PMID:17953485
- Gsn (gelsolin): (TS22, RNA in situ) PMID:14681479
- Gsta1: (TS22, RNA in situ) PMID:14681479
- Gsta13: (TS22, RNA in situ) PMID:14681479
- Gsta2: (TS22, RNA in situ) PMID:14681479
- Gsta4: (TS22, RNA in situ) PMID:14681479; (TS23, RNA in situ) PMID:21267068
- Gstm2: (TS22, RNA in situ) PMID:14681479
- Gstt1: (TS22, RNA in situ) PMID:14681479
- Gstt3: (TS23, RNA in situ) PMID:21267068
- Gstz1: (TS22, RNA in situ) PMID:14681479
- Gtf3c2: (TS22, RNA in situ) PMID:14681479
- Guca2a: (TS23, RNA in situ) PMID:21267068
- Gucy1a1: (TS23, RNA in situ) PMID:21267068; (TS21, RNA in situ); 1 more
- Gucy1b1: (TS23, RNA in situ) PMID:21267068
- Guk1: (TS22, RNA in situ) PMID:14681479
- Gys1: (TS22, RNA in situ) PMID:14681479
- Hadh: (TS22, RNA in situ) PMID:14681479
- Hadha: (TS22, RNA in situ) PMID:14681479
- Hagh: (TS22, RNA in situ) PMID:14681479
- Hand1: (TS22, RNA in situ) PMID:14681479
- Hap1: (TS22, RNA in situ) PMID:14681479
- Haus6: (TS22, RNA in situ) PMID:14681479
- Hepacam: (TS22, RNA in situ) PMID:14681479; (TS22, RNA in situ) PMID:17953485
- Hes1: (TS23, RNA in situ) PMID:21267068
- Hes3 (hes family bHLH transcription factor 3): (TS22, RNA in situ) PMID:14681479
- Hes6: (TS22, RNA in situ) PMID:14681479
- Hgf: (TS22, RNA in situ) PMID:14681479
- Hip1r: (TS23, RNA in situ) PMID:21267068
- Hk2: (TS22, RNA in situ) PMID:14681479
- Hlf: (TS22, RNA in situ) PMID:14681479
- Hmga1: (TS23, RNA in situ) PMID:21267068
- Hmga1b (high mobility group AT-hook 1B): (TS23, RNA in situ) PMID:21267068
- Hmgcs1: (TS22, RNA in situ) PMID:14681479
- Hnf1b: (TS22, RNA in situ) PMID:14681479
- Hnf4a: (TS22, RNA in situ) PMID:14681479
- Hnrnpdl (heterogeneous nuclear ribonucleoprotein D-like): (TS22, RNA in situ) PMID:14681479
- Homer1: (TS22, RNA in situ) PMID:14681479
- Hook2: (TS23, RNA in situ) PMID:21267068
- Hoxa13: (TS21, RNA in situ); (TS23, RNA in situ) PMID:21267068
- Hoxa9 (homeobox A9): (TS22, RNA in situ) PMID:14681479
- Hoxb13: (TS23, RNA in situ) PMID:21267068; (TS21, RNA in situ)
- Hoxd11: (TS26, RNA in situ) PMID:9733096
- Hoxd13: (TS21, RNA in situ)
- Hprt1: (TS23, RNA in situ) PMID:21267068; (TS22, RNA in situ) PMID:14681479
- Hs6st1: (TS23, RNA in situ) PMID:21267068
- Hsd17b12: (TS22, RNA in situ) PMID:14681479
- Hsd3b1: (TS22, RNA in situ) PMID:14681479
- Hspb7: (TS22, RNA in situ) PMID:14681479
- Hspb8: (TS22, RNA in situ) PMID:14681479
- Htr3b: (TS23, RNA in situ) PMID:21267068
- Iars1: (TS22, RNA in situ) PMID:14681479
- Icmt: (TS22, RNA in situ) PMID:14681479
- Id3: (TS22, RNA in situ) PMID:7655079
- Ide (insulin degrading enzyme): (TS22, RNA in situ) PMID:14681479; (TS23, RNA in situ) PMID:21267068
- Idh1: (TS22, RNA in situ) PMID:14681479
- Idh3a: (TS22, RNA in situ) PMID:14681479
- Idh3g: (TS22, RNA in situ) PMID:14681479
- Idi1: (TS22, RNA in situ) PMID:14681479
- Ifi44l: (TS23, RNA in situ) PMID:21267068
- Ifit2: (TS22, RNA in situ) PMID:14681479
- Ifnlr1: (TS23, RNA in situ) PMID:21267068
- Igf1: (TS22, RNA in situ) PMID:14681479
- Igf2: (TS22, RNA in situ) PMID:14681479
- Igf2r: (TS25, RNA in situ) PMID:1319896
- Igsf5: (TS22, RNA in situ) PMID:14681479
- Igsf9: (TS23, RNA in situ) PMID:21267068
- Ihh: (TS23, RNA in situ) PMID:21267068
- Iigp1: (TS22, RNA in situ) PMID:14681479
- Il10rb: (TS22, RNA in situ) PMID:14681479
- Irf6: (TS23, RNA in situ) PMID:21267068
- Irs4: (TS21, RNA in situ)
- Irx1: (TS23, RNA in situ) PMID:21267068; (TS22, RNA in situ) PMID:14681479
- Irx2: (TS22, RNA in situ) PMID:14681479; (TS23, RNA in situ) PMID:21267068
- Isl1: (TS23, immunohistochemistry); (TS22, RNA in situ) PMID:14681479
- Itga3: (TS22, RNA in situ) PMID:14681479; (TS23, RNA in situ) PMID:21267068
- Itga4: (TS23, RNA in situ) PMID:21267068; (TS22, RNA in situ) PMID:14681479
- Itpa: (TS22, RNA in situ) PMID:14681479
- Itsn1: (TS22, RNA in situ) PMID:14681479
- Jag2: (TS23, RNA in situ) PMID:21267068
- Jarid2: (TS22, RNA in situ) PMID:14681479
- Jup: (TS23, RNA in situ) PMID:21267068
- Kcnj15: (TS25, RNA in situ) PMID:10906485
- Kcnk1: (TS23, RNA in situ) PMID:21267068
- Kdf1: (TS23, RNA in situ) PMID:21267068
- Kdm1a: (TS22, RNA in situ)
- Kdm1b: (TS22, RNA in situ) PMID:14681479
- Kif11: (TS22, RNA in situ) PMID:14681479
- Kif13a: (TS23, RNA in situ) PMID:21267068
- Kif15: (TS22, RNA in situ) PMID:14681479
- Kif4 (kinesin family member 4): (TS22, RNA in situ) PMID:14681479
- Kif5b: (TS22, RNA in situ) PMID:14681479
- Kifc1: (TS22, RNA in situ) PMID:14681479
- Kifc5b: (TS22, RNA in situ) PMID:14681479
- Kit: (TS22, RNA in situ) PMID:14681479
- Kpna1: (TS23, RNA in situ) PMID:21267068
- Kpna2: (TS22, RNA in situ) PMID:14681479
- Kremen1: (TS22, RNA in situ) PMID:14681479
- Krt10 (keratin 10): (TS23, RNA in situ) PMID:21267068
- Krt13 (keratin 13): (TS23, RNA in situ) PMID:21267068
- Krt15: (TS21, RNA in situ); (TS23, RNA in situ) PMID:21267068
- Krt16: (TS23, RNA in situ) PMID:21267068
- Krt18: (TS23, RNA in situ) PMID:21267068
- Krt19: (TS23, RNA in situ) PMID:21267068
- Krt32: (TS23, RNA in situ) PMID:21267068
- Krt4: (TS23, RNA in situ) PMID:21267068
- Krt5: (TS23, immunohistochemistry) PMID:39798644; (TS23, immunohistochemistry); 5 more
- Krt7: (TS23, RNA in situ) PMID:21267068
- Krt75: (TS23, RNA in situ) PMID:21267068
- Krt8: (TS23, RNA in situ) PMID:21267068
- Kyat1: (TS23, RNA in situ) PMID:21267068; (TS22, RNA in situ) PMID:14681479
- L1cam: (TS22, RNA in situ) PMID:14681479
- Lama3: (TS28, immunohistochemistry) PMID:8081888; (TS23, RNA in situ) PMID:21267068; 2 more
- Lama5: (TS23, RNA in situ) PMID:21267068
- Lamb3: (TS22, immunohistochemistry) PMID:8081888
- Lamc1: (TS22, RNA in situ) PMID:14681479
- Lamc2: (TS22, immunohistochemistry) PMID:8081888; (TS23, RNA in situ) PMID:21267068
- Lancl1: (TS22, RNA in situ) PMID:14681479
- Lap3: (TS22, RNA in situ) PMID:14681479
- Large2: (TS23, RNA in situ) PMID:21267068
- Lcat: (TS22, RNA in situ) PMID:14681479
- Ldb3: (TS22, RNA in situ) PMID:14681479
- Ldha: (TS22, RNA in situ) PMID:14681479
- Ldhc: (TS22, RNA in situ) PMID:14681479
- Lef1: (TS21, RNA in situ); (TS22, RNA in situ) PMID:8223271; 1 more
